Gene list: Cerebral palsy
Species: Homo sapiens
Database: Enrichr library Jensen DISEASES
Set type: genes associated with a disease
Resource: http://diseases.jensenlab.org/

Genes (28):
- ABCB10 (ATP binding cassette subfamily B member 10)
- ALDH3A2 (aldehyde dehydrogenase 3 family member A2)
- AMIGO2 (adhesion molecule with Ig like domain 2)
- AP4B1 (adaptor related protein complex 4 subunit beta 1)
- AP4E1 (adaptor related protein complex 4 subunit epsilon 1)
- AP4M1 (adaptor related protein complex 4 subunit mu 1)
- AP4S1 (adaptor related protein complex 4 subunit sigma 1)
- ASPSCR1 (ASPSCR1 tether for SLC2A4, UBX domain containing)
- ATL1 (atlastin GTPase 1)
- AVPR2 (arginine vasopressin receptor 2)
- CARD16 (caspase recruitment domain family member 16)
- CAVIN2 (caveolae associated protein 2)
- CD99L2 (CD99 molecule like 2)
- CPVL (carboxypeptidase vitellogenic like)
- EARS2 (glutamyl-tRNA synthetase 2, mitochondrial)
- ERICD (E2F1-regulated inhibitor of cell death)
- GCH1 (GTP cyclohydrolase 1)
- HPRT1 (hypoxanthine phosphoribosyltransferase 1)
- KANK1 (KN motif and ankyrin repeat domains 1)
- KANTR (KANTR integral membrane protein)
- NAA35 (N-alpha-acetyltransferase 35, NatC auxiliary subunit)
- PARPBP (PARP1 binding protein)
- PLP1 (proteolipid protein 1)
- RAB3IL1 (RAB3A interacting protein like 1)
- RAB9B (RAB9B, member RAS oncogene family)
- SERPINH1 (serpin family H member 1)
- SIX3 (SIX homeobox 3)
- SP6 (Sp6 transcription factor)
